# positive regulation of supramolecular fiber organization

Organism: Danio rerio
Source: Gene Ontology annotations
Aspect: biological process
Evidence codes: IEA electronic annotation

Any process that activates or increases the frequency, rate or extent of supramolecular fiber organization.

Genes annotated directly (3):
- evla (Enah/Vasp-like a): involved in, IEA
- evlb (Enah/Vasp-like b): involved in, IEA
- si:ch211-176g13.8 (si:ch211-176g13.8): involved in, IEA

Further genes annotated to more specific terms (39):
spast mylka tesk1b thrab arhgef10lb thraa cdc42ep1b slain2 zgc:66447 baiap2l1b fhod1 synpo2b si:ch73-362m14.4 clip1a synpo2a fhod3b wasf2 cdc42ep4b cracd baiap2l1a baiap2a arhgef10 tesk1a ttn.1 fhod3a
rbm24a pfn2b wasf3a synpo2lb baiap2l2b nck1b obscna pfn1 limk1b ppm1f arhgef10la zgc:109889 vaspb cdc42ep5

Identifier: GO:1902905
Parent terms: is a positive regulation of cellular component organization; is a regulation of supramolecular fiber organization
Regulates: positively regulates supramolecular fiber organization
Child terms with annotated genes: positive regulation of actin filament depolymerization (1); positive regulation of actin filament polymerization (11); positive regulation of microtubule polymerization (3); positive regulation of microtubule depolymerization (1); positive regulation of actin filament bundle assembly (15); positive regulation of actin nucleation (4); positive regulation of sarcomere organization (6)
